Organism: Homo sapiens
Source: Orphanet rare diseases and associated genes

Associated genes (2):
- CPT2 (carnitine palmitoyltransferase 2): candidate gene tested, (not yet assessed) PMID:20934285
- RANBP2 (RAN binding protein 2): major susceptibility factor, (not yet assessed) PMID:19807769

Disease: Acute necrotizing encephalopathy of childhood
A rare neurologic disease characterized by a rapid onset of seizures, an altered state of consciousness, neurologic decline, and variable degrees of hepatic dysfunction following a respiratory or gastrointesitnal infection (e.g. mycoplasma, influenza virus) in a previously healthy child. Brain MRI of patients reveals bilateral, multiple, symmetrical lesions predominantly observed in thalami and brainstem, but also in periventricular white matter and cerebellum in some cases.
Identifier: ORPHA:263524
Parent terms: is a Infectious encephalitis
